Organism: Mus musculus
Source: MSigDB 2026.2.Mm, Mammalian Phenotype Ontology

Members (79):
- Pde4b (phosphodiesterase 4B, cAMP specific)
- Bbs4 (Bardet-Biedl syndrome 4)
- Kcnt1 (potassium channel, subfamily T, member 1)
- Src (src proto-oncogene, non-receptor tyrosine kinase)
- Crtc1 (CREB regulated transcription coactivator 1)
- Chrm3 (cholinergic receptor, muscarinic 3, cardiac)
- Zfyve27 (zinc finger, FYVE domain containing 27)
- Mapt (microtubule-associated protein tau)
- Nrg3 (neuregulin 3)
- Ncf1 (neutrophil cytosolic factor 1)
- Kif21b (kinesin family member 21B)
- Acss2 (acyl-CoA synthetase short-chain family member 2)
- Npr2 (natriuretic peptide receptor 2)
- Omd (osteomodulin)
- Slitrk2 (SLIT and NTRK-like family, member 2)
- Slc25a18 (solute carrier family 25 (mitochondrial carrier), member 18)
- Dbn1 (drebrin 1)
- Frrs1l (ferric-chelate reductase 1 like)
- Tubg1 (tubulin, gamma 1)
- Eif4h (eukaryotic translation initiation factor 4H)
- Gpr88 (G-protein coupled receptor 88)
- Rab39b (RAB39B, member RAS oncogene family)
- Comt (catechol-O-methyltransferase)
- Camk4 (calcium/calmodulin-dependent protein kinase IV)
- Sp4 (trans-acting transcription factor 4)
- Pomk (protein-O-mannose kinase)
- Ankfn1 (ankyrin-repeat and fibronectin type III domain containing 1)
- G2e3 (G2/M-phase specific E3 ubiquitin ligase)
- Esr2 (estrogen receptor 2 (beta))
- Fxyd6 (FXYD domain-containing ion transport regulator 6)
- Slc6a1 (solute carrier family 6 (neurotransmitter transporter, GABA), member 1)
- Septin14 (septin 14)
- Ehmt1 (euchromatic histone methyltransferase 1)
- Fgf13 (fibroblast growth factor 13)
- Mecp2 (methyl CpG binding protein 2)
- Matr3 (matrin 3)
- Htr2c (5-hydroxytryptamine (serotonin) receptor 2C)
- Ksr1 (kinase suppressor of ras 1)
- Kansl1 (KAT8 regulatory NSL complex subunit 1)
- P2rx5 (purinergic receptor P2X, ligand-gated ion channel, 5)
- Ptma (prothymosin alpha)
- Nlgn3 (neuroligin 3)
- Nexmif (neurite extension and migration factor)
- Gria1 (glutamate receptor, ionotropic, AMPA1 (alpha 1))
- Ctsa (cathepsin A)
- Myt1l (myelin transcription factor 1-like)
- Zic2 (zinc finger protein of the cerebellum 2)
- Fzd3 (frizzled class receptor 3)
- Cnr1 (cannabinoid receptor 1)
- Ftsj1 (FtsJ RNA 2'-O-methyltransferase 1)
- Syngap1 (synaptic Ras GTPase activating protein 1 homolog (rat))
- Eps8l2 (EPS8-like 2)
- Sowaha (sosondowah ankyrin repeat domain family member A)
- Gatad2b (GATA zinc finger domain containing 2B)
- Lgals3 (lectin, galactose binding, soluble 3)
- Tcf4 (transcription factor 4)
- Babam1 (BRISC and BRCA1 A complex member 1)
- Gmppa (GDP-mannose pyrophosphorylase A)
- Fuca1 (fucosidase, alpha-L- 1, tissue)
- Arx (aristaless related homeobox)
- Nrn1 (neuritin 1)
- Auts2 (autism susceptibility candidate 2)
- Gnpat (glyceronephosphate O-acyltransferase)
- Washc4 (WASH complex subunit 4)
- Fmr1 (fragile X messenger ribonucleoprotein 1)
- Wwc1 (WW, C2 and coiled-coil domain containing 1)
- Upf3b (UPF3 regulator of nonsense transcripts homolog B (yeast))
- Ptchd1 (patched domain containing 1)
- Trpv1 (transient receptor potential cation channel, subfamily V, member 1)
- Cdkl5 (cyclin dependent kinase like 5)
- Tmem35a (transmembrane protein 35A)
- Kdm5c (lysine demethylase 5C)
- Cbarp (calcium channel, voltage-dependent, beta subunit associated regulatory protein)
- Cbx5 (chromobox 5)
- Rps23rg1 (ribosomal protein S23, retrogene 1)
- Arid1b (AT-rich interaction domain 1B)
- Git1 (GIT ArfGAP 1)
- Idnk (IDNK gluconokinase)
- Arc (activity regulated cytoskeletal-associated protein)

Set: MP_IMPAIRED_CUED_CONDITIONING_BEHAVIOR
decrease in the ability of an animal to learn and remember an association between an aversive experience (the unconditioned stimulus (US), usually a shock) and a neutral stimulus (the conditioned stimulus (CS), usually an auditory cue or light flash)
Exact source: MP:0009456
